# cell body

Organism: Danio rerio
Source: Gene Ontology annotations
Aspect: cellular component
Evidence codes: ISS sequence or structural similarity

The portion of a cell bearing surface projections such as axons, dendrites, cilia, or flagella that includes the nucleus, but excludes all cell projections.

Genes annotated directly (1):
- steep1 (STING1 ER exit protein 1): located in, ISS

Further genes annotated to more specific terms (72):
- neurl1aa (neuralized E3 ubiquitin protein ligase 1Aa)
- oprm1 (opioid receptor, mu 1)
- myo1d (myosin 1D)
- rab1aa (RAB1A, member RAS oncogene family a)
- klhl14 (kelch like family member 14)
- ppp1r1b (protein phosphatase 1, regulatory (inhibitor) subunit 1B)
- kcnb2a (potassium voltage-gated channel subfamily B member 2a)
- map2 (microtubule-associated protein 2)
- cdk5r1b (cyclin dependent kinase 5, regulatory subunit 1b (p35))
- penka (proenkephalin a)
- kcnd3 (potassium voltage-gated channel subfamily D member 3)
- kcnd2 (potassium voltage-gated channel subfamily D member 2)
- slc6a2 (solute carrier family 6 member 2)
- slc5a7b
- cntf (ciliary neurotrophic factor)
- stau2 (staufen double-stranded RNA binding protein 2)
- th2 (tyrosine hydroxylase 2)
- rtn4rl1a (reticulon 4 receptor-like 1a)
- dlg2 (discs large MAGUK scaffold protein 2)
- sarm1 (sterile alpha and TIR motif containing 1)
- strn3 (striatin, calmodulin binding protein 3)
- rgs8 (regulator of G protein signaling 8)
- crmp1 (collapsin response mediator protein 1)
- kcnk1b (potassium two pore domain channel subfamily K member 1b)
- gall (galanin-like)
- mast1b (microtubule associated serine/threonine kinase 1b)
- kcnd1 (potassium voltage-gated channel subfamily D member 1)
- fzd5 (frizzled class receptor 5)
- smn1 (survival of motor neuron 1, telomeric)
- sez6a (seizure related 6 homolog a)
- kcnc3b (potassium voltage-gated channel subfamily C member 3b)
- ptprda (protein tyrosine phosphatase receptor type Da)
- kcnc1b (potassium voltage-gated channel subfamily C member 1b)
- als2a (alsin Rho guanine nucleotide exchange factor ALS2 a)
- elavl4 (ELAV like RNA binding protein 4)
- map1sb (microtubule-associated protein 1Sb)
- kcna1a (potassium voltage-gated channel subfamily A member 1a)
- kcnn3 (potassium calcium-activated channel subfamily N member 3)
- shtn1 (shootin 1)
- glra1 (glycine receptor, alpha 1)
- strn4 (striatin, calmodulin binding protein 4)
- cplx2b (complexin 2b)
- sncgb (synuclein, gamma b (breast cancer-specific protein 1))
- gigyf2 (GRB10 interacting GYF protein 2)
- sirt2 (sirtuin 2 (silent mating type information regulation 2, homolog) 2 (S. cerevisiae))
- atoh7 (atonal bHLH transcription factor 7)
- sorcs2 (sortilin-related VPS10 domain containing receptor 2)
- pi4k2a (phosphatidylinositol 4-kinase type 2 alpha)
- map1aa (microtubule-associated protein 1Aa)
- dscamb (DS cell adhesion molecule b)
- brinp3b (BMP/retinoic acid inducible neural specific 3b)
- mast1a (microtubule associated serine/threonine kinase 1a)
- gal (galanin and GMAP prepropeptide)
- kcnn4 (potassium intermediate/small conductance calcium-activated channel, subfamily N, member 4)
- chrna11 (cholinergic receptor, nicotinic, alpha 11)
- dip2ba (DIP2 acetate--CoA ligase B (putative)a)
- kcnb2b (potassium voltage-gated channel subfamily B member 2b)
- kcna1b (potassium voltage-gated channel subfamily A member 1b)
- il1rapl1b (interleukin 1 receptor accessory protein like 1b)
- klhl24a (kelch like family member 24a)
- kcnb1 (potassium voltage-gated channel subfamily B member 1)
- slc12a2 (solute carrier family 12 member 2)
- slc12a5b (solute carrier family 12 member 5b)
- si:ch73-334d15.4 (si:ch73-334d15.4)
- pnoca (prepronociceptin a)
- dbnlb (drebrin like b)
- cacna1c (calcium voltage-gated channel subunit alpha1 C)
- chrna8 (cholinergic receptor, nicotinic, alpha 8)
- rogdi (rogdi atypical leucine zipper)
- kndc1 (kinase non-catalytic C-lobe domain containing 1)
- dhx36 (DEAH-box helicase 36)
- cplx1 (complexin 1)

Identifier: GO:0044297
Synonyms: cell soma
Parent terms: is a cellular anatomical structure
Child terms with annotated genes: neuronal cell body (72); cell body membrane (5)
